Organism: Homo sapiens
Source: Harmonizome dataset Allen Brain Atlas Prenatal Human Brain Tissue Gene Expression Profiles
Set type: tissue
Association: gene-tissue associations by differential expression of gene across tissues
Measurement: gene expression by microarray

High expression (1638):
PSMB5, C11ORF48, PFKM, APBA2, ARHGEF9, NDUFAF3, TJAP1, FOXB2, RBM15B, SESTD1, TBC1D4, LOC642852, MAP7D1, ARPC1A, PTPRA, PCDHB10, GRB2, TIPE3, VDAC1, TMEM9B, CCZ1B, HSPA1A, HMGCR, PACC1, LINGO1,
RRAGA, EIF4A1P4, CFLAR, TOP2B, EPB41L3, REEP1, KPNB1, PTOV1, YLPM1, SSRP1, CASK, ERP44, TUBAP2, CLSTN1, ARG2, SAE1, SUSD1, NRBP1, DCAF6, NACC1, ATP1A4, CSGALNACT2, PPP2R2A, NSUN2, DTD1,
TUBA1C, CA5BP1, XPNPEP1, ARHGDIA, TERF2, ZNF215, AP1G1, H3P6, DDX5, PAPSS1, PEBP1, ARF3, NDEL1, MAEA, SMAP2, AIFM1, JAKMIP2, KCNAB1, NCOA6, CNPPD1, PPIAL4G, VCP, CLCN4, PCSK7, SYCE1,
ATP6V1B2, GPC2, HPS4, DHCR24, PSMB6, APPL2, ZDHHC7, NPTXR, HYPK, TCEAL4, DNAJC7, TOMM40L, PSMD3, NME1, PIK3CD, ATP1A1, SAT2, C9orf40, BAG5, NIPA1, ACSL1, TP53BP1, VPS35, ELMO2, KLC1,
SPRED2, LINC00260, NDUFB9, KLHL2, UBLCP1, ACAD8, APP, OSBP2, VPS4A, UNC13A, LMAN2L, SMARCC2, QRICH1, GNB2, GSTA4, ETF1, MAPT, RIC8A, GBF1, MAP2K1, WDR6, MAGED1, NISCH, KANSL3, RAC1,
HECTD1, R3HDM1, DYNC1H1, NRIP3, DDX25, MAGEH1, ATP6V1F, ZNF335, BICD2, GSS, MTOR, EPRS1, DISP2, CCT3, ZDHHC24, SERINC3, AIMP2, MTMR3, PRKCA, PCDHGA5, BTD, LATS2, ZSCAN18, SPATS2, ATP5MC3,
STMN4, CAMK1D, TM2D2, PTPN9, PRKAR1A, TMEM35A, ADISSP, NFRKB, ZZEF1, CD96, KIAA0319, PRRC2A, HSP90AB1, KCTD21, PCBP1, ERC1, LOC644006, RBMXL3, NDUFA10, KIF5C, NUDC, BRAP, KAT14, TERF2IP, FBH1,
UBE2K, ANKRD17, STIM2, PHKB, KDM4C, PCDHB11, EXTL1, CHERP, PUF60, EIF3CL, SCP2, TMEM74, CHST2, ACVR1, RCBTB2, KHK, ASB1, FYN, RNF145, TMEM140, HOXB13, SIMC1, PCDH1, ACTR3, ANKRD27,
NTRK3, EBNA1BP2, NR3C2, SAMHD1, ZNF37BP, ITFG1, FAM149A, CDC123, DRAXIN, RAB1A, BLTP2, HMGCS1, PCDHB13, PSMD7, YWHAB, EIF4A1, SRP54, XPO6, DDX21, CXADRP3, WDR7, KLF4, PCDHB14, ASNS, MED18,
PICALM, NPR2, CDK17, SPG21, DPYSL5, SLTM, NR2F2-AS1, NT5DC3, TFG, SEMA4D, TPCN2, ATP5F1B, ARHGEF3, TTC13, COG1, TUBB3, UNC79, ATP13A1, RALGPS1, SARS1, TRAFD1, PSMD11, SF3B2, ATP5MC2, GARS1,
TM9SF2, ZNF608, HPCA, PJA2, PARK7, KLHL42, PRRC2B, ULK1, LINC00667, B4GALNT1, VDAC1P1, MKRN1, HERC2, TRPC1, CNDP2, HBEGF, BASP1-AS1, PAFAH1B1, EIF1, ZNF839, SSBP1, GALNT18, CAV2, SAFB2, RBM6,
STK38, MTRES1, ZC3H18, FBN3, NDFIP1, TDRD9, SLC39A4, ATP5PD, PPP2R5D, BRD2, TACC2, ARPC3, SLBP, ADD1, LOC647030, SPTAN1, HOMER1, DXO, PITPNB, HERC1, EARS2, SEC14L1, GPAT4, PTPRJ, REPS1,
FOCAD, TIMM22, CCDC137, DPYSL3, TPM3P9, CXADR, CLK2, DNASE1, POLR3K, TAF6, NSMF, AP2A2, TIGD1, ARFGAP3, IST1, TXNRD1, MED1, SNAP91, PLEKHM1, PCCB, CLDN6, SCAPER, LOC400750, OR7E91P, HSD17B4,
NUDT9, UBA1, RAF1, PTHLH, TBCD, OR10P1, ITSN1, IDH1, SEMA4C, CELSR2, ARHGEF25, THRA, PKP2, DBNL, RAB40B, NSDHL, SON, SLC20A1, ITGA3, NOVA2, RTN1, PIP4K2B, WDR26, TMCC2, CRIPAK,
FECH, HK1, MRPL18, SH3GL3, AACS, GDI1, ZNF471, P4HA2, HMGXB3, DNAJA4, TAOK3, MLF2, DEFB136, SORT1, AVIL, OVCA2, IGSF8, MORF4L1, NDUFA9, SLC35A5, UBE4B, PNMA1, PTGR1, TRRAP, WDSUB1,
C14orf132, ATG2A, OSBPL2, IGSF3, ECPAS, VHL, SEC61G, HUWE1, MFSD6, SLC25A38, LDHA, UFD1, LARP6, POLR3E, ADSS2, FMNL1, TFDP1, EIF4G1, TCEAL2, AP2M1, PPP2R5C, GTF2I, RXYLT1, ESD, ME2,
AKTIP, GRHL3, ICE1, HARS2, ANKRD11, SMARCA4, ANAPC13, MAPKAPK5, TCF20, CHMP2A, CRACDL, PCMT1, ENOX1, NPTN, SEC61A2, SPCS1, TMEM131, PDPK1, MDH2, INPP5E, EIF2S1, KPNA3, HGSNAT, FCHSD2, DOCK9,
BNC1, DHCR7, C6orf89, TOMM34, HNRNPA2B1, CRYBB2P1, H1-10, UTP6, PRRT1, PABPC1, CUL1, PRKY, TRMT6, ERCC5, PLEKHM3, NAPA, RAD17, ATIC, IARS1, UBE2R2, POLR2B, ISCU, YARS2, ZNF514, FAM226A,
VSTM4, AADAT, RAB11A, WDR70, ECD, SNRPD1, RAB6C, ARF6, ERCC4, RNASEH1, KLHL23, REP15, ZNF385B, TIPE1, ATMIN, HARS1, USP21, SREBF2, SNN, PLPPR1, NECAP1, SRP68, SRSF5, RIMKLB, CAB39,
MEGF8, FOXJ2, PPP1R14B, MFN2, HOXC4, ACLY, PHYHIP, POM121B, SPIN1, CDH9, FKBP1A, SCUBE1, SEZ6L, YKT6, SIRT5, NLGN2, YY1, AKR1C1, EXT2, MYO9A, ZMAT2, HABP4, OR2T2, NLGN4X, SPEN,
WFDC21P, ETFA, KPNA1, NCOA1, ACAT2, NPRL3, STX1A, LOC90784, ADGRB2, NPLOC4, PDHB, PSAP, DYNLL1, PIP4K2C, LOC441455, TMEFF1, RRAGC, AMZ2, SLC2A3, MARK2, ELOC, NDUFS2, CLSTN2, SRP14, DOK6,
ERLEC1P1, SSH2, IRS2, NAA30, SERTAD2, SEC16A, TEX261, SLC35C1, NR4A3, ANKEF1, TNFRSF21, NELL1, WDR62, PCYOX1, DENR, FAIM2, JPT1, RIPOR1, DSTNP3, ENC1, KIAA1191, MAPK8IP2, CADPS2, NAGK, SCYL2,
TBC1D30, LOC254028, PRKDC, MORF4L2, HCFC1, ATXN2, STAU1, DDX19B, SHBG, FAF1, SLC61A1, TWNK, NRP1, LOC284441, TIMM21, FH, MALSU1, GBA2, FBXO22, USP9X, ADAMTSL3, AFG3L2, LOC646517, DIDO1, ANKLE2,
KCTD6, DMXL2, SDHCP2, SRRM2, CSNK1G1, EXO5, HPF1, PLPP6, SDAD1, UXS1, ZMYND8, PAQR9, MGAT2, MSANTD4, MAP4K3, GPR139, PKM, UBP1, TUBB7P, MAPKAPK5-AS1, FXYD6, EFCAB5, LYPD6B, LOC729317, CHIC1,
CTAGE6, ART4, BTRC, NREP, ZNF189, TIMM17A, VPS28, FRK, FAM131A, GMPR2, TRIM37, IDH3G, TUBB, TXNRD2, RNF123, NRBP2, DRD4, PNPLA6, FAM20C, COPG1, DCAF5, PHRF1, PRKAG2, EPS15L1, MIEN1,
BLOC1S3, CASC3, TRAF3, CRACD, MAST2, RTF1, SLC18B1, AP3B2, NELL2, SLC39A6, NFIB, RNH1, RNF212, NOAZFP, RAB29, LUZP4, ANKRD30BP2, PTP4A2, KCTD13, YY1P2, CAMK2A, SPOP, GRIN2B, OPN5, PPFIA3,
VPS45, LOC729603, FAM106A, SLC16A2, FBXW2, ZNF605, LINC01128, PRKAR2A, PSMD1, MBD5, ATRIP, PDHX, C1orf216, NF2, GTF3C4, CAPN1, HSPA4, EXOC3, GART, TRIM67, BSN, DDX10P2, UBE2V2, RAI2, WDR47,
CAMK2B, CNNM4, PTPRO, FAR2, RPAP1, AFF4, SH3RF3, YWHAZ, LOC644563, COTL1, LOC344382, DENND10, SPEG, RBMXL2, AP2S1, RSKR, HIPK3, VPS16, DGKG, GALK2, KCNIP2, GID8, RUSC2, FICD, STX4,
POLR1A, METAP1, GUK1, YIPF7, PRUNE1, ACP2, CRISP2, RNF112, DYNC1I2P1, TOMM70, RAB11FIP4, ARFGEF1, RYR3, TSFM, CNOT11, AGRN, CHST11, SLC7A6, WDR82, LOC729739, TRIM62, MSANTD3, OVCH2, MAP4K4, PGBD5,
ARHGAP23, STX12, ERICH6, VMA12, SLC25A4, PSMD6, PTPN4, IFT52, NUP214, SDK1, RRN3, UBN1, RETSAT, EPHB2, SKIC2, KBTBD7, SRSF2, AKIRIN2, MIEF1, DDX10, KIF3C, MARVELD1, THRB, MADD, SNHG28,
ERMP1, RNF115, HNRNPM, FBXO7, VXN, RNF32-DT, ZCCHC2, ZC3H7A, MARCKSL1, MBOAT2, ARL6IP1, WDR11, SLC9B2, LOC728533, PRXL2A, SH3BP5, PANK2, PELI3, SLC11A2, SLC3A1, DAGLB, SALL2, ARF4, SH3KBP1, CRMP1,
SNRK, WHR1, GRIK5, ZMYM2, NUP85, CYP27B1, TSPAN7, TCP1P3, VDAC3, PPP6R2, SBDS, GTF3C6, DNAJC13, NIPA2, PPP1R7, XPOT, PSMC2, TWF2, NANOGNB, AGTPBP1, TRMT44, SAMD4B, HOXC6, SMYD3, TCP1,
AP4B1, WSCD2, SYT1, CHODL, RCOR1, KIF5A, PAK4, PLXNA1, ADAT1, LEO1, SLC25A46, GNA12, MARS1, MT4, HHIP-AS1, ARFRP1, SAP130, WASHC2A, BEX5, SQLE, TMEM182, GRTP1, SDHC, SETD3, ABCF1,
RASAL1, RPL8, ADAM11, NSG2, PITPNM2, ASH2L, DCC, CFDP1, RASD1, HSDL1, KLK7, EXD2, TANGO6, ANAPC2, NEURL4, MATCAP1, CHMP7, ZBTB16, CHD5, PTGES3, CCT6A, ARMC1, DKFZP434F142, CMAS, OXSR1,
TMEM14A, GGPS1, GAK, PTK2B, CAVIN4, TTTY7, USP22, USP19, TTC27, PITHD1, JRKL, ZNF804A, TUG1, ARMCX3, STRAP, LTN1, RRP12, HEATR3, CMTR1, SMIM14, PSMC5, ZNF574, ABHD2, CDC5L, OXCT1,
FLRT1, LINC01061, SIAH1, SGTB, PTPN5, OAZ1, LOC100130746, PHTF2, ZMYM3, TPM3, VPS13D, PSMD14, VPS8, ZNRF1, HSD11B1, NARS1, KIAA0930, PDZD7, ZNF18, NEXMIF, MTMR6, LOC644083, GNE, SOHLH2, SKP1,
ST6GAL1, AHNAK2, CRAT, SLIT3, VEZT, CHRNB4, ERICH3, GTPBP4, IWS1, MRPS26, GPHRB, TPPP, FAM50A, ICAM5, FAM177B, SLC12A6, CPSF6, GDF3, IARS2, G3BP2, SRRT, BZW1, TSLIG3A, SLC19A2, MIGA2,
USP48, HHIPL2, CHCHD2P6, GABRB3, PCDHB5, HUNK, ULK2, UBE2Q2, HEATR5B, RAVER1, CAMKV, CTC1, COPS6, ZNF628, SMS, ACOX3, MPPE1, TUSC3, UTP3, PTPA, SIRAL1, PCNX1, CNIH2, CYFIP2, RNF10,
SLC16A11, ZNF106, COL25A1, ALKBH3, STXBP1, MFAP1, CACNB1, CSTF3, GOLGA1, CDK5, GATAD2B, GMPPB, CD27-AS1, CTAGE10P, EPHA4, RTL8C, WDR77, SSTR5, KLC3, VPS35L, SHISA6, MXRA5, FARSB, NOLC1, UPF2,
PSMB4, TRAPPC13, ADGRE2, COX4I1, LRRC8E, SH3GLB1, SLC9A1, PTX3, BRK1, WDR83, LIG4, TTC9, S100A7, LUZP1, TRPC7, HIRA, RNF40, NCOR1, MANEAL, CEP63, GLOD4, ACTR1A, SULT1C3, ACTR8, LINC00473,
FRY, CNKSR2, TSKS, C1orf74, LOC100288929, ATG2B, CLIP4, SLC35B3, SVOP, YARS1, NFYA, GTF2H1, ELAVL3, IL17F, AWAT2, UBAC2, PTGFR, TRAPPC9, CCDC136, LOC729722, ACTR3BP2, TNIK, STK24, NSMCE3, MAPK9,
RAP1GAP2, TKFC, BRPF1, RPS18, RETREG3, EIF4H, PGAM5, ATP6V1D, USP7, PER1, CTCF, ETFBKMT, PCDHB9, PHF14, MUC3B, CUL7, SLC25A11, SCAMP4, DDB1, VMA22, DOCK4, MYDGF, ZRANB1, PRR13, USP32P2,
KDM2B, NRP2, CKAP5, ESYT3, CLPTM1, ARHGEF12, PWP1, PTCD2, CALN1, IDH3A, B3GAT1, MYH2, AK5, PUM1, MAP3K12, C10orf55, ANO10, MRFAP1L1, CDK9, RAPGEF2, WARS1, GGNBP2, DYNC1I1, OSBPL5, AMPH,
CACNA1E, CCDC184, PKLR, PTPRG, NANS, C6orf136, SWI5, DVL3, MED10, HNRNPKP3, ACTG1, CYP21A2, WIPI2, PANK1, SNW1, SEC24C, SPHKAP, TADA2B, GCNT1, D2HGDH, SH3BGR, FOXG1, APLP1, AGO1, LINC00294,
GOLGB1, PIK3CA, SLC30A9, PRDM4, RNF20, PEX5, TAF1, GTF2H2B, MGAT4B, FAM177A1, ZNF609, GNB1, KIT, BRD1, CCDC106, ZC3H14, SGPP1, OR2AG2, SUGT1P1, FBXL18, SNX27, CNOT3, LINC02210, NAA35, MARK3,
LINC01098, PPP2R1A, MAP3K7, TKTL2, KMT2C, ANKFY1, TMED2, TIGD7, SPATA2, UBQLN2, TPD52, GOSR1, PFDN2, NFE2L1, SEBOX, PRDM10-DT, LUC7L, CKMT1B, ARMC8, KCNA2, RBM26, GPR155, SARAF, STARD3, PFKFB2,
PLAAT5, NXPE3, TSPAN13, COQ10A, MRPS6, RABIF, HLCS, STIP1, THUMPD3, MTHFD1L, ZNF711, MRPL39, LINC00622, MAPRE1, CAMK1G, CAPN14, ADAMTS3, DDX24, RPN2, COQ6, PRCC, CTR9, MROH3P, PA2G4, TTF1,
PPP2R2B, SUPT3H, ACTR10, ARHGAP1, TBC1D25, RBM5, MTFR1, CRISPLD2, MRPS30, AKAP13, ZNF146, BRD7, ST7, AARS1, LOC389831, HCRTR1, EXOSC7, GTF2E2, FCSK, ZNF589, ANAPC11, PPP1R14C, CCZ1, CERS5, AP5B1,
KCTD5, GRK3, MRM2, OR8D2, TMEM132A, HNRNPLL, CHCHD4, FOSL2, ZFYVE1, ANKMY2, DLGAP4, RNF34, UAP1, HDIP1, STK35, EIF4A2, SLC17A7, DHRS1, ALDH9A1, ADAMTS8, CCDC43, IMMT, AZIN2, SURF4, SMPD1,
ST20-AS1, PDS5A, UBTF, COPS5, LOC728392, MTO1, CDC42, DDX3X, PFKL, DUSP5, CHD8, VAPB, CHRNA9, SPDYE2B, PRDM15, NLRP11, BCAS2, LNX2, SETD5, GLYR1, WDR31, ZNF34, MC3R, FNIP2, GORASP2,
AHSA1, ZNF562, ROBO1, ALKBH5, PMS2P4, TDG, MCU, ABHD18, TMEM59L, GBA1, CTNNA2, RNF24, EID3, ODC1, SNX18, VAC14, CHAC1, ZNF721, CEP78, KCNN1, MINDY3, ADD2, APOBEC2, RTN4, SNRPA1,
STAT3, FUT4, RAB6A, TCAF1, NDUFS1, KDM6B, ARL17B, MAOB, LRRC55, MRPL3, RAD51D, UBA5, TMCC1, TIPRL, SNAP25, LOC100133920, HECTD4, NMNAT3, CARS1, LRRC47, RFLNB, BEX4, MAP3K4, ZNF135, ERG28,
ATP6V0D1, TMEM8B, PCDHAC1, LOC100132319, NOX5, KIF21A, PPARG, METTL13, RBP4, TAF6L, PFN1, ERCC3, MAOA, VPS13A, DCLK1, USP14, SS18L1, ENTREP2, MYADML2, RUBCN, SLC3A2, CTNNB1, WDR53, DGKI, SPTBN4,
GPRIN2, RPS6KA6, NUDT3, GPD2, VPS26A, COQ10B, RHOT1, AKR1C6P, CLTC, CORO2A, SELENOT, LANCL3, FOXK2, NDN, SPATA31F3, CAPN7, MUM1, MPI, MGAT4C, KRTAP10-1, SURF6, LPIN2, TBC1D12, C8orf33, RAE1,
HNRNPD, CCN2, TOPBP1, MANF, APBB1, ZNF808, ANKAR, SCN4A, POMZP3, PLEKHA2, ZBED5, DOP1B, KLHL17, SALL4, PAK1, PDE10A, UBA3, MRPS7, KRT10, ARSF, ANAPC7, DLEU7, ELK3, CELSR3, GAP43,
BRPF3, PPP3CA, MARCHF1, PDCD6IP, DIP2C, B3GAT3, ADCY3, ACOT11, RRP1B, C1QTNF2, MAGEF1, SLCO1B1, CELF3, CAMK1, SNHG32, GPHN, EP300, DAGLA, TET3, DTX2P1-UPK3BP1-PMS2P11, PWWP2A, BAG6, PRR14L, B4GALT4, TAP2,
KIAA0232, HPS1, SIGIRR, RTN2, FAM89B, RBM34, PGBD4, MS4A1, VANGL2, PTPRF, PDE12, DNMT1, ZBTB20, PSPC1, DLGAP2, SEPHS1P1, RHBDD2, GFPT1, LOC100132005, NRF1, SYN2, CRY1, AATF, PUM3, CCDC90B,
SMURF1, SMPD3, ATP6AP1, CYB5B, ABCD1, R3HCC1L, FAM171B, KLHL3, HYCC1, TBC1D9B, EXOC1, FBXW8, CAMK2G, ADAMTS1, CCND3, ATP2C1, MICALL1, BECN1, PITPNA, NRSN2, FZR1, FGF13, GSPT1, NAE1, MRTFA,
TGFBRAP1, MICAL1, NSFL1C, LRRTM1, MYO16, SLC25A52, PI4KA, HECW1, TCN1, ZNF346, SEC13, CHL1, LDOC1, PTPRN2, USP2, POLR3G, PPRC1, FANCC, CDIP1, HIKESHI, FAABTP, DNAAF9, EFCAB13, FCRL5, CAPZB,
WASHC3, TMEM43, CDC27, FAM110C, USP6, ZNG1E, ST6GALNAC5, DIRAS1, CHRD, HOOK2, LOC100294362, BACE1, SDHAF2, ATP6V1E1, CAV1, NT5C2, F2RL1, SMTNL2, EID2, KPNA6, CERS1, EID1, LGR5, MFSD1, B3GNT1,
IFT88, DBN1, PPP4R1, FAXC, TP53BP2, NIN, GRIA3, GYG2, GFM1, NCLN, SEC23B, FXN, EPCAM, CIPC, NUP98, ZNF587, SLC10A1, PPP5C, AMN1, HPS3, OTOP2, TIGD2, AGPAT4, SNX9, MS4A13,
HID1, FDFT1, DSTN, KDM1A, TAF9, DCTN6, ATP6V0C, MAP7D2, RALB, ST8SIA2, CGA, DDHD1, ENOPH1, HUS1, MAPKBP1, PGAM1P8, ILF3, CSNK1E, B4GALT5, TRAPPC11, ZNF506, LCT, GORAB, SERP2, EIF2AK1,
MRPL4, NOM1, LOC644172, FBXL6, PALS2, PMS2P1, PIM2, KAT2A, PDE6D, LGMN, KARS1, POPDC3, SNIP1, EIF2AK3, HMGN4, RPL7L1, MVD, UBXN2B, SYT4, NAV1, USP31, RNF17, RAB5A, EHD1, XKR8,
MAST3, LOC389705, SAMD8, NIT2, TNPO3, EIF2B4, VPS26C, NCKAP5, FAM161B, EEF2K, LHFPL1, ASH1L, HYKK, RPRML, TRIM14, RMND5A, RIPPLY2, ZC3H15, MTRF1, TVP23C, M6PR, SIRAL2, DNAJC5, UNC5A, ZNF710,
PYGB, STARD7, MAPK8IP1, ZCCHC14, MICU1, CTAGE1, SKIC8, MYL12B, DGKZ, PTPRS, EPS15, CHRNB2, GEMIN2, IDE, HTR4, FRMD3, CMPK1, MDN1, SMG8, ARHGDIG, FBXL2, ATP2A2, RRP36, USP10, TAF5,
HCN4, LRCH4, NDUFAF6, THOC7, RAB7A, KIRREL2, PCDH8, ADPRHL1, KIF3A, SHTN1, MAP2, LY9, TSPYL4

Gene list: CP in caudal hippocampus
